Organism: Mus musculus
Source: MSigDB 2026.2.Mm, GO biological process

Members (19):
Adipor1, Lepr, Gck, Ugcg, Pten, Car3, Ccna2, Nr4a3, Stat3, Acbd7, Inhbb, Sirt1, Prmt2, Pid1, Bbs2, Bbs4, Mkks, Fgb, Lep

Gene list: GOBP_CELLULAR_RESPONSE_TO_LEPTIN_STIMULUS
cellular response to leptin stimulus
Exact source: GO:0044320
